Set: TG(20:1(11Z)/18:3(6Z,9Z,12Z)/20:3(5Z,8Z,11Z))
Species: Homo sapiens
Database: Harmonizome dataset HMDB Metabolites of Enzymes
Link: http://www.hmdb.ca/metabolites/HMDB50605
Set type: metabolite
Association: protein-metabolite associations by manual literature curation
Measurement: association by literature curation

Genes (34):
APOA1 APOA4 APOA5 APOB APOC3 APOE CD36 CEL CES1 CETP CPT1A CPT1B CPT2 DGAT1 DGAT2 LIPA LIPC LIPE LIPF LIPG LPL MGLL MOGAT1 MOGAT2 MOGAT3
MTTP P4HB PLB1 PNLIP PNLIPRP1 PNLIPRP2 PNPLA3 PNPLA4 SLC27A1
